Phenotype: abnormal brain commissure morphology
Species: Mus musculus
Database: Mouse Genome Informatics, Mammalian Phenotype annotations of single-gene genotypes
Description: any structural anomaly of any of the nerve fiber tracts that span the longitudinal fissure between the cerebral and/or cerebellar hemispheres of the brain
Identifier: MP:0002199
Parent terms: is a abnormal nervous system tract morphology; is a abnormal brain white matter morphology
Child terms with annotated genes: abnormal dorsal telencephalic commissure morphology (137); abnormal ventral commissure morphology (52); abnormal posterior commissure morphology (1)

Genes whose perturbation gives this phenotype (30):
- App (amyloid beta precursor protein): App<tm2Cwe>/App<tm2Cwe> PMID:10200318; App<tm1Cwe>/App<tm1Cwe> PMID:10200318
- Arhgap35 (Rho GTPase activating protein 35): Arhgap35<tm1Jset>/Arhgap35<tm1Jset> PMID:11044403
- Arhgap5 (Rho GTPase activating protein 5): Arhgap5<tm1Jset>/Arhgap5<tm1Jset> PMID:12015964
- Casp9 (caspase 9): Casp9<tm1Mak>/Casp9<tm1Mak> PMID:9708736
- Dmrta2 (doublesex and mab-3 related transcription factor like family A2): Dmrta2<tm1Ejbd>/Dmrta2<tm1Ejbd> PMID:22923088
- Dscam (DS cell adhesion molecule): Dscam<del17>/Dscam<del17> PMID:21904980
- Elp2 (elongator acetyltransferase complex subunit 2): Elp2<em2Bjw>/Elp2<em2Bjw> PMID:33976153
- En1 (engrailed 1): En1<tm1(Otx2)Wrst>/En1<+> PMID:10490025
- Enah (ENAH actin regulator): Enah<tm1Fbg>/Enah<tm1Fbg> PMID:10069337
- Itpr3 (inositol 1,4,5-triphosphate receptor 3): Itpr3<tf>/Itpr3<tf> PMID:25879444
- Kif1b (kinesin family member 1B): Kif1b<tm1Noh>/Kif1b<tm1Noh> PMID:11389829
- Mapk8ip3 (mitogen-activated protein kinase 8 interacting protein 3): Mapk8ip3<tm1Rjd>/Mapk8ip3<tm1Rjd> PMID:12897243
- Marcks (myristoylated alanine rich protein kinase C substrate): Marcks<tm1Pjb>/Marcks<tm1Pjb> PMID:8922669
- Msx1 (msh homeobox 1): Msx1<tm1Bero>/Msx1<tm1Bero> PMID:12874124
- Ndst1 (N-deacetylase/N-sulfotransferase (heparan glucosaminyl) 1): Ndst1<tm1.1Grob>/Ndst1<tm1.1Grob> PMID:16020517
- Nfix (nuclear factor I/X): Nfix<tm1.1Rmg>/Nfix<+> PMID:30503862
- Nr2e1 (nuclear receptor subfamily 2, group E, member 1): Nr2e1<frc>/Nr2e1<frc> PMID:11997145
- Nr2f1 (nuclear receptor subfamily 2, group F, member 1): Nr2f1<tm1Mist>/Nr2f1<tm1Mist> PMID:17021036
- Ntn1 (netrin 1): Ntn1<Gt(ST629)Byg>/Ntn1<Gt(ST629)Byg> PMID:8978605; Ntn1<Gt(IRESBetageo)1Pgr>/Ntn1<Gt(IRESBetageo)1Pgr> PMID:10654596
- Pax2 (paired box 2): Pax2<tm1Mbu>/Pax2<tm1Mbu> PMID:10934015
- Pax6 (paired box 6): Pax6<Sey-Neu>/Pax6<Sey-Neu> PMID:9232602
- Pfdn1 (prefoldin 1): Pfdn1<Gt(GTR1.3)1Rul>/Pfdn1<Gt(GTR1.3)1Rul> PMID:18566413
- Psph (phosphoserine phosphatase): Psph<tm1a(EUCOMM)Hmgu>/Psph<tm1a(EUCOMM)Hmgu>
- Robo1 (roundabout guidance receptor 1): Robo1<tm1.1Ljr>/Robo1<tm1.1Ljr> PMID:16690755
- Robo3 (roundabout guidance receptor 3): Robo3<tm1Matl>/Robo3<tm1Matl> PMID:20231872
- Shank3 (SH3 and multiple ankyrin repeat domains 3): Shank3<tm2.2Yhj>/Shank3<tm2.2Yhj> PMID:27161151
- Sox3 (SRY (sex determining region Y)-box 3): Sox3<tm1Rlb>/Sox3<tm1Rlb> PMID:14981518; Sox3<tm1Rlb>/Y PMID:14981518
- Traf6 (TNF receptor-associated factor 6): Traf6<tm2a(EUCOMM)Wtsi>/Traf6<tm2a(EUCOMM)Wtsi>
- Tubb3 (tubulin, beta 3 class III): Tubb3<tm1.1Ece>/Tubb3<tm1.1Ece> PMID:20074521
- Usp14 (ubiquitin specific peptidase 14): Usp14<ax-J>/Usp14<ax-J> PMID:5855800

Further genes annotated to more specific terms (137):
tmgc6, Lrp2, Napa, Srrm4, Cables1, Shtn1, Atr, Efnb2, Trappc9, Zdhhc13, Wasf1, Hesx1, Lhx5, Htt, Fbxo45, Kptn, Gli3, Cul3, Ube3b, Carm1, Slc12a6, Mast1, Trim67, Msi1, Npas3,
tmm, Arid1b, Zic2, Cd81, Tubb2b, Sema3b, Map3k12, Galc, Svbp, Suz12, Abi2, Aff3, Nfib, hy1, Slc17a5, Pycr2, Canx, Marchf7, Nipbl, Pdzd8, Kcnq2, Foxc1, Nos2, Fzd3, Kif3b,
Plxna4, Tcf4, Emx2, Ephb2, Myt1l, Marcksl1, Csf1r, Slc33a1, Chd7, Efnb1, Rab18, Slc1a4, Ppm1l, Akt3, Tmem67, Trim9, Mycbp2, Dcc, Ireb2, ckr, Thoc2, Arx, Tbr1, Ephb1, Dhcr7,
Arfgef1, Ebf1, Filip1, Fyn, Tubg1, Bmi1, Tsku, Rpgrip1l, Itsn1, Hfe, Zfp423, Kdm4b, Plaa, Nrp1, Iqsec2, Nfia, Prdm8, Ank2, Ap4e1, Draxin, Hsf1, Fezf2, Fgfr2, Lynx1, Man2c1,
Map1b, 2310061I04Rik, Celsr3, Ctnnb1, Clcn2, Spock3, Kifbp, Tert, Magee2, Klf7, Clip2, Gatad2b, Eif4h, Ulk4, Bhlhe22, Gfap, Fgf2, Fscn1, Dfb, Mid1, Npc1, Emx1, Dclk1, Mbp, Eml1,
Nrp2, Vangl2, Cntnap2, Zdhhc9, Sema3f, Epha4, Cdk5r1, Sox2, Pah, Hspa5, ac, Vax1
